Organism: Arabidopsis thaliana
Source: Gene Ontology annotations
Aspect: cellular component
Evidence codes: IBA biological aspect of ancestor; IDA direct assay; IEA electronic annotation; TAS traceable author statement

Genes annotated directly (17):
- GOS11 (golgi snare 11): located in, IEA
- ERD2: is active in, IBA | located in, IDA PMID:10972878
- AT1G73430 (sec34-like family protein): located in, IEA
- p24delta5 (emp24/gp25L/p24 family/GOLD family protein): located in, IDA PMID:22577184
- AT5G25265 (Hyp O-arabinosyltransferase-like protein): located in, IDA PMID:24036508
- MEMB12 (membrin 12): located in, IDA PMID:22253225
- TMN1 (transmembrane nine 1): located in, IDA PMID:22570441
- SUT4 (sucrose transporter 4): located in, IDA PMID:22253225
- AT4G17085 (Putative membrane lipoprotein): located in, IDA PMID:35285523
- AT1G33230 (TMPIT-like protein): located in, IDA PMID:42048697
- ERD2B (endoplasmic reticulum retention defective 2B): is active in, IBA
- AT1G06470 (Nucleotide/sugar transporter family protein): is active in, IBA
- AT4G10430 (TMPIT-like protein): located in, IDA PMID:42048697
- RER1B (endoplasmatic reticulum retrieval protein 1B): located in, TAS PMID:10972878
- MEMB11 (membrin 11): located in, IDA PMID:26208648
- GOS12 (golgi snare 12): located in, IEA
- AT3G05000 (Transport protein particle (TRAPP) component): is active in, IBA

Further genes annotated to more specific terms (3):
AT5G35730 AT2G32295 HAI1

GO term: cis-Golgi network
The network of interconnected tubular and cisternal structures located at the convex side of the Golgi apparatus, which abuts the endoplasmic reticulum.
Identifier: GO:0005801
Synonyms: cis Golgi network
Parent terms: is a intracellular membrane-bounded organelle; part of Golgi apparatus
Child terms with annotated genes: cis-Golgi network membrane (3)
